Organism: Escherichia coli K-12
Source: Gene Ontology annotations
Aspect: molecular function
Evidence codes: IEA electronic annotation

Genes annotated directly (1):
- arsB (arsenite/antimonite:H(+) antiporter): enables, IEA

GO term: arsenite transmembrane transporter activity
Enables the transfer of arsenite from one side of a membrane to the other.
Identifier: GO:0015105
Parent terms: is a transmembrane transporter activity
Child terms with annotated genes: arsenite secondary active transmembrane transporter activity (1)
